Organism: Homo sapiens
Source: Probes & Drugs

Targets (7):
- FTL (ferritin light chain): biochemical pActivity 4.6
- SMN1 (survival of motor neuron 1, telomeric): biochemical pActivity 4.9
- GAA (alpha glucosidase): biochemical pActivity 6.05
- ALDH1A1 (aldehyde dehydrogenase 1 family member A1): biochemical pActivity 4.55
- IMPA1 (inositol monophosphatase 1): biochemical pActivity 6.0
- TGR: biochemical pActivity 4.3
- FFP: biochemical pActivity 4.5

Compound: PD226238
